Organism: Homo sapiens
Source: MSigDB 2026.2.Hs, GO biological process

Members (8):
FMR1 FXR1 FXR2 GRM5 KIT NEURL1 NPTN SHANK3

Gene set: GOBP_POSITIVE_REGULATION_OF_LONG_TERM_NEURONAL_SYNAPTIC_PLASTICITY
positive regulation of long-term neuronal synaptic plasticity
Exact source: GO:0048170
